Transcription factor: ZNF169 (zinc finger protein 169)
Species: Homo sapiens
Database: ChEA3 tissue library, colon
Content: genes co-expressed with the factor in samples of this tissue

Co-expressed genes (300):
ZNF713, CACNG8, CSPG4P12, PSPN, ZNF765, RP11-307A17.2, P2RX5-TAX1BP3, SLC36A2, PGBD4, ZNF431, ZNF26, SLC35E3, AC110926.4, RP11-586D19.1, ZFP14, MLANA, WDR31, ZNF788P, ZNF225, MTO1, METTL21A, ZNF793, TSPAN10, ZNF766, ZNF527,
ZNF850, SAG, ZNF8, CCDC125, CTC-281F24.3, RAD51D, ODAPH, RPS6KA5, KIN, HELB, ZNF506, RBM22P2, USP8, NRDE2, AGO3, ZNF716, ZSCAN30, ZBTB8B, TRIM72, SMAD2, MORN3, FAM228B, ZNF562, CFAP74, ZNF101,
CTD-2521M24.4, ZNF383, AC073333.1, RILPL1, AC004813.1, ASB3, ZNF426, ADAMTSL3, GABPB2, LRRD1, FAM227A, ZNF445, MCF2L2, C2orf81, TMEM212, ZNF667, CYP3A43, XPNPEP3, HYPK, AL354828.1, MYLK3, CHRNB4, CYB5R5, GMEB1, FAM221A,
TMEM192, ZNF891, ZBTB8A, PIAS2, CYP1A2, MPV17L, ATP6V0A2, ZNF554, TMEM78, NPFFR1, GPR82, NANOG, AS3MT, SLC4A5, CNR2, SSTR2, KRTAP9-6, LAMB4, YWHAQP5, ADGRD2, ZNF382, ZNF347, HTN3, C5AR2, LCA5L,
KCNB1, RP5-859M6.1, RHD, GPALPP1, KIAA1328, ZNF675, RIMS2, CRX, RP11-77H9.1, EYS, ZNF726, CA5A, HNRNPA1P54, CFAP97D1, WDPCP, FRK, DNAL1, SCAND2P, CYP4F8, CDH18, FAM153CP, CLN5, CACNA1A, LRCH3, CCL16,
CCDC122, RP11-624J6.2, TYW5, CFAP251, SLC36A3, INTU, ZNF557, ZNF665, ZNF483, ZNF774, ATXN3, GUSBP5, CCNB3P1, ASTN2, SCD5, RP11-570L14.1, LCTL, KYNU, ANKRD45, ODF2L, RP11-124D2.7, YIPF4, SCAI, BNIP3P37, DMC1,
CEACAM22P, OLA1P3, TRUB2, ZNF791, KAT7, GEMIN6, ZKSCAN3, PLEKHA5, ZNF283, RNF115, TTC7B, ZNF419, ORC4, MIPOL1, CYSLTR1, CA14, C15orf40, ZNF385C, TAF8, RP11-169L17.3, CFAP54, SLC19A4P, PTGR2, HAP1, NEK5,
AP006285.1, AP006285.2, KLRD1, FTO, GABRG3, SFXN2, WTIP, PCDHA4, LRRC57, ZNF70, AC009060.1, LCLAT1, ARSG, SHISA9, TBC1D32, LYRM7, KCNA7, S100PBP, CYP27C1, ABRAXAS1, ZNF826P, HEMK1, KCNG4, NOS2P3, VWA5B1,
CD300LD, NKAP, AL023806.1, NIFKP4, RPAP2, XRCC2, BEND2, LA16C-431H6.6, TRMT9B, SRD5A1, CCDC144A, SLC1A6, MMS22L, TMEM68, TMEM116, USP33, AK7, E2F3P2, TMEM45A, THAP6, PPIP5K2, NEDD4, GOLGA6L22, AACS, RP5-1000K24.2,
AC017081.1, AC017081.3, MORC4, RP11-58E21.1, KIR3DX1, SLC26A8, CIMIP5, PRND, DAND5, PCDHGA6, MAB21L3, ZNF430, MED28, ORC6, RP11-111M22.2, FRRS1L, PKD1L2, PDP2, SCLY, ZNF99, LYRM4, TCEANC2, ZNF621, PSMD9, KPNA5,
AP4S1, WDR73, HTN1, NME7, RP11-646I6.3, PLA2G2C, PABPC1P11, TCF23, AC109486.1, PDE12, TCAF2, ZFP42, PLEKHD1, METTL8, SYT5, PRR27, MDM4, CA6, FBXO48, ZNF670-ZNF695, TRIM73, PUS7L, DLEU1, ZNF843, GTF2IRD2,
CFLAR, GRAMD4P3, CALN1, RFTN2, ZNF619, OPA3, NABP1, TPTE2P2, SFT2D2, GLB1L3, CATSPERG, ZNF674, DENND2C, ACOXL, ZNF19, ACBD7, RP5-961K14.2, GALR1, FAM106A, CNKSR3, ADAM32, C2orf92, KIF6, PDE6A, DNAAF1
